# lytic vacuole

Organism: Homo sapiens
Source: Harmonizome dataset GO Cellular Component Annotations 2023
Set type: cellular component
Association: gene-cellular component associations from curated gene annotations
Measurement: association by literature curation

A vacuole that is maintained at an acidic pH and which contains degradative enzymes, including a wide variety of acid hydrolases. (Gene Ontology, GO_0000323)

Genes (224):
PLEKHF1, RNASET2, SNX6, RRAGB, HLA-DRA, GRIN2B, MYL1, LRP2, LAMP1, NAPSA, RRAGD, PCYOX1, VPS35, HSPA8, FUCA1, HCK, VPS16, LAMTOR4, MTOR, GLA, ADRB2, ARSA, RILP, HPS1, RAB9B,
AP3M1, CTSB, CTSH, ACP2, NEU1, MARCHF3, VPS33A, NEU3, ARSG, RPS6KC1, GAA, RAB38, GLMP, CTSF, KICS2, PDE1C, CST7, LAMTOR5, RAMP2, SIDT2, LAMTOR1, TLR7, LAMP2, EPG5, NPC1,
SYT7, ADA, TINAG, RAMP3, TYR, CD1D, RNF152, ZFYVE26, HGS, NEU2, ABCA5, ARSK, ASAH1, CTSC, OCIAD2, SMPD1, RB1CC1, MFHAS1, SLC11A1, SNX14, HLA-DOB, ACP3, PLEKHM1, ATP6AP2, CHID1,
VPS11, CTSD, PLA2G15, USE1, EPDR1, USP4, MFSD12, KCNE2, SLC38A9, TOM1L1, LRRK2, LAPTM5, VPS13C, WDR45B, USP5, RNF167, TSC2, RFFL, ANKRD27, TMEM97, CLN3, MFSD1, PSAP, DRAM2, FLCN,
CALCRL, ABCB9, CD164, RAB7B, CTSA, IFI30, TMEM25, PCSK9, CTSV, MAN2B1, VPS4A, TPP1, PPT1, FYCO1, ABCA2, UNC93B1, SORT1, PIP4K2A, FUCA2, CPQ, CXCR4, HYAL2, MAN2B2, GGA3, CLTC,
MCOLN1, VPS18, CTSK, CEL, ATP13A2, KLHL22, UVRAG, PLAAT1, ELAPOR1, SPAM1, ARL8B, ACE, CTSG, HPS4, SNX2, NAAA, KCNQ1, NPC2, PLAAT3, TMEM106B, SGSH, LAPTM4B, DEPDC5, RAB9A, GRN,
RRAGC, RRAGA, NAGLU, UNC13D, BBC3, RAB14, SNCA, VMA21, ITM2C, TMEM59, AGA, VAMP4, PPT2, TMEM9, SCARB1, SNX1, STX7, DRAM1, MARCHF1, TMEM175, IDS, MPO, RAB7A, CTNS, CD68,
CTSL, CLN5, CLU, CTSZ, ACP4, LDLR, DTX3L, TLR9, RPTOR, ARSB, AP5M1, SFTPD, VPS26A, VPS41, SLC2A13, AP5S1, USP6, MARCHF8, TPCN2, STS, LGMN, C9orf72, CTSS, AKR1B10, KCNE1,
NEU4, OCIAD1, GFAP, GBA1, TINAGL1, VPS33B, BACE1, GALC, BCL10, MYO5A, TIAL1, RAB27A, SRC, HYAL1, LARS1, SYT11, TPCN1, CHMP2B, PRSS16, CTSW, HPSE, RAB12, TMEM192, CD34

Link: http://amigo.geneontology.org/amigo/term/GO:0000323
